Transcription factor: CTCFL (CCCTC-binding factor like) (part 7 of 7)
Species: Homo sapiens
Database: UniBind robust binding sites
Method: ChIP-seq peaks with a well-placed motif match, within 1000 bases of a transcription start site; from most of the collection's experiments

Genes with a site, most supported first, continued:
TXNDC15, PITX1-AS1, PITX1, AC008406.3, EPIST, AC008406.2, MACROH2A1, AC026691.1, NEUROG1, CXCL14, AC034206.1, ENSG00000164616, TGFBI, SMAD5, ENSG00000275646, ENSG00000277524, SMIM32, HNRNPA0, FAM13B, ENSG00000246323, GFRA3, ENSG00000120709, CDC25C, REEP2, HSPA9,
ENSG00000232174, CTNNA1, CTNNA1-AS1, SIL1, ENSG00000280987, SNHG4, PAIP2, DNAJC18, PSD2-AS1, PSD2, ENSG00000250692, ENSG00000254363, CYSTM1, AC008438.2, ANKHD1, ANKHD1-DT, ANKHD1-EIF4EBP3, EIF4EBP3, SRA1, APBB3, SLC35A4, MIR6831, ENSG00000283602, IK, NDUFA2,
MIR3655, PCDHA4, PCDHA8, AC005609.2, PCDHA12, ENSG00000278915, ENSG00000278901, PCDHB7, ENSG00000272154, AC244517.11, PCDHGA12, HDAC3, ARAP3, ENSG00000289478, DELE1, NDFIP1, ENSG00000236714, ARHGAP26, PRELID2, AC011352.3, HTR4, ADRB2, GRPEL2, ENSG00000285736, PCYOX1L,
ENSG00000253618, CSNK1A1, ARHGEF37, MIR378A, ENSG00000251583, SLC26A2, CDX1, SLC6A7, TCOF1, MYOZ3, ENSG00000250309, DCTN4, ANXA6, AC008641.1, CCDC69, SLC36A1, SAP30L, SAP30L-AS1, LARP1, FAXDC2, GEMIN5, NIPAL4, ENSG00000285868, ADAM19, SOX30,
C5orf52, CLINT1, LINC02202, ENSG00000279204, RNF145, AC134043.2, UBLCP1, ENSG00000288764, ENSG00000249738, IL12B, ADRA1B, PWWP2A, CCNJL, C1QTNF2, PTTG1, GABRB2, TENM2, ENSG00000253978, RARS1, FBLL1, PANK3, SLIT3, DOCK2, TLX3, ENSG00000275038,
NPM1, FGF18, FBXW11, ENSG00000288799, UBTD2, SH3PXD2B, ENSG00000253445, ENSG00000289170, ERGIC1, CREBRF, NKX2-5, ENSG00000253968, CPEB4, C5orf47, NSG2, ENSG00000251670, MIR4634, SFXN1, HRH2, THOC3, ARL10, TSPAN17, UNC5A, UIMC1, NSD1,
RGS14, PFN3, DBN1, DOK3, FAM193B, ENSG00000272459, NAXEP1, PHYKPL, CLK4, ZNF354B, ZFP2, GRM6, ZNF879, ZNF354C, ADAMTS2, RUFY1, MAML1, MGAT4B, ENSG00000285865, RNF130, CNOT6, SCGB3A1, MGAT1, ENSG00000280161, FOXO1B,
ENSG00000250900, TRIM7, AC008443.9, TRIM41, MIR4638, DUSP22, ENSG00000287265, IRF4, HUS1B, AL357054.4, FOXQ1, ENSG00000261730, FOXF2, MIR6720, ENSG00000280916, FOXC1, ENSG00000230438, SERPINB6, BPHL, TUBB2B, PXDC1, ENSG00000270504, AL138831.2, ENSG00000288904, FAM217A,
TEX56P, ECI2, ECI2-DT, AL136309.4, CDYL, CDYL-AS1, RPP40, PPP1R3G, FARS2, LYRM4, AL136307.1, NRN1, AL031123.5, SSR1, DSP, DSP-AS1, SNRNP48, BMP6, TXNDC5, BLOC1S5, BLOC1S5-TXNDC5, EEF1E1, LOC105374910, ENSG00000265818, SLC35B3,
ENSG00000285219, TFAP2A, AL138885.2, AL138885.3, AL358777.1, TMEM14C, TMEM14B, TMEM14B-DT, ENSG00000272162, MAK, ENSG00000233656, TMEM170B, EDN1, GFOD1, ENSG00000237786, RNF182, AL353152.2, GMPR, LOC127903862, ENSG00000229931, ENSG00000289863, ENSG00000286631, RBM24, ENSG00000287559, ENSG00000288812,
CAP2, NUP153, NHLRC1, ENSG00000289097, KRT18P38, LNC-LBCS, ID4, E2F3, ENSG00000289981, SOX4, AL512380.2, LOC105374971, HDGFL1, DCDC2, KAAG1, MRS2, TDP2, ACOT13, GMNN, RIPOR2, AL160400.1, ENSG00000219682, ENSG00000262400, SLC17A3, ENSG00000242387,
H1-1, H3C1, HFE, H1-4, ENSG00000291338, H2BC6, ENSG00000283064, H4C4, H3C4, H2AC7, H2BC7, ENSG00000282988, H2BC8, H2AC8, H3C7, BTN2A1, BTN1A1, HMGN4, ZNF322, ENSG00000287966, H2BC11, H2AC11, H4C9, ENSG00000290032, H2BC12,
MIR3143, H2AC12, ZNF184, AL021918.5, AL021918.3, GPR89P, LOC100131289, H2BC13, ENSG00000217862, H3C12, ZKSCAN8, ZSCAN12, ENSG00000225173, OR2P1P, GABBR1, AL645939.5, RNF39, PRR3, GNL1, MRPS18B, PPP1R10, DHX16, NRM, IER3, VARS2,
PSORS1C1, TCF19, MICA, ENSG00000288587, LINC01149, MICB, MICB-DT, CSNK2B, GPANK1, ENSG00000263020, ABHD16A, VARS1, TNXB, FKBPL, PRRT1, PPT2, PPT2-EGFL8, LOC100507547, ENSG00000285085, GPSM3, ENSG00000225914, TAP1, PSMB9, BRD2, AL645941.1,
AL645941.3, SLC39A7, RXRB, B3GALT4, RGL2, ENSG00000289100, TAPBP, CUTA, SYNGAP1, LINC00336, ENSG00000220583, NUDT3, RPS10, RPS10-NUDT3, PACSIN1, ILRUN, ILRUN-AS1, SNRPC, ANKS1A, TCP11, SCUBE3, DEF6, FANCE, ARMC12, ENSG00000232909,
CLPSL2, LHFPL5, SRPK1, SLC26A8, MAPK13, ETV7, KCTD20, PXT1, STK38, CDKN1A, DINOL, PPIL1, MTCH1, TBC1D22B, TMEM217, TMEM217B, RNF8, CMTR1, MDGA1, ZFAND3, ZFAND3-DT, BTBD9, GLO1, DNAH8, ENSG00000236355,
GLP1R, SAYSD1, KCNK17, KIF6, MOCS1, TUBBP9, LRFN2, UNC5CL, ADCY10P1, AL031778.1, RNA5SP207, MDFI, FRS3, PRICKLE4, ENSG00000124593, C6orf132, TRERF1, ATP6V0CP3, TBCC, BICRAL, RPL7L1, PEX39, CNPY3, ENSG00000287825, GNMT,
PEX6, PPP2R5D, PPP2R5D-DT, KLHDC3, MEA1, RRP36, CUL7, MRPL2, KLC4, PTK7, CUL9, ZNF318, ENSG00000287055, TJAP1, POLR1C, LRRC73, YIPF3, XPO5, POLH, MAD2L1BP, GTPBP2, RSPH9, MRPS18A, MYMX, TMEM151B,
SPATS1, CDC5L, ENSG00000286417, RUNX2, ENSG00000271857, CLIC5, ENPP4, AL035701.1, CYP39A1, SLC25A27, TDRD6, TDRD6-AS1, PLA2G7, TNFRSF21, CENPQ, MMUT, PKHD1, ENSG00000216775, LOC730101, CILK1, FBXO9, LOC128031835, LRRC1, LRRC1-DT, HMGCLL1,
ENSG00000231441, KIAA1586, ZNF451, RAB23, PTP4A1, LOC128125822, PHF3, FAM135A, FAM135A-AS1, SDHAF4, SMAP1, OGFRL1, LINC00472, RIMS1, LOC100422453, KCNQ5-AS1, KHDC1-AS1, ENSG00000243501, OOEP, OOEP-AS1, CGAS, MTO1, EEF1A1, ENSG00000229862, SLC17A5,
CD109, CD109-AS1, COL12A1, CDC50A, TMEM30A-DT, SENP6, MYO6, PHIP, AL356776.2, HMGN3-AS1, ELOVL4, LOC124901351, TTK, IBTK, TPBG, PGM3, RWDD2A, PRSS35, SNAP91, MRAP2, NT5E, SNX14, SNHG5, ENSG00000215477, ENSG00000213204,
CFAP206, ORC3, RARS2, AKIRIN2, SPACA1, AL136096.1, CNR1, SRSF12, PM20D2, PM20D2-AS1, RRAGD, BACH2, ENSG00000260271, MAP3K7, EPHA7, ENSG00000287683, FUT9, FUT9-DT, UFL1, ENSG00000233797, GPR63, KLHL32, MMS22L, MIR2113HG, POU3F2,
FBXL4, FAXC, CCNC, PRDM13, MCHR2, MCHR2-AS1, ENSG00000216378, SIM1, ASCC3, ENSG00000260000, LOC105377918, POPDC3, ATG5, PDSS2, SOBP, SEC63, ENSG00000272476, OSTM1, NR2E1, SNX3, ENSG00000286562, AFG1L, ENSG00000279498, FOXO3, ARMC2,
ENSG00000219700, FIG4, AK9, GPR6, ENSG00000287268, METTL24, ENSG00000213150, CDK19, GTF3C6, ENSG00000218676, FYN, FYN-DT, TUBE1, FAM229B, FEM1AP3, MARCKS, HS3ST5, NT5DC1, LOC124901385, CALHM6, KPNA5, RFX6, SLC35F1, CEP85L, MCM9,
AL137009.1, MAN1A1, AL078600.1, TBC1D32, PKIB, CLVS2, AL591428.1, HDDC2, HEY2, HEY2-AS1, ENSG00000213133, RSPO3, ECHDC1, ENSG00000220884, EPB41L2, AKAP7, ENPP1, CCN2, LINC01013, MOXD1, STX7, EYA4, TCF21, TARID, TBPL1,
LOC128092253, HBS1L, LOC124901405, PDE7B-AS1, MTFR2, SLC35D3, IL20RA, IFNGR1, ENSG00000226004, ENSG00000229922, PERP, ARFGEF3, ABRACL, CITED2, ENSG00000288714, VTA1, NMBR, ADGRG6, HIVEP2, ENSG00000232618, PEX3, ADAT2, RNA5SP221, FUCA2, PHACTR2,
ENSG00000276680, UTRN, ADGB, ADGB-DT, ENSG00000228283, STXBP5, STXBP5-AS1, SAMD5, SASH1, LATS1, LOC645967, PCMT1, LRP11, RAET1E-AS1, RAET1E, RAET1G, ULBP1, RAET1K, PPP1R14C, PLEKHG1, AL450344.3, AKAP12, CCDC170, ESR1, SYNE1,
FBXO5, AL080276.2, MTRF1L, RGS17, CNKSR3, ENSG00000288520, LOC101928868, TIAM2, AL355297.2, SERAC1, GTF2H5, DYNLT1, EZR, EZR-AS1, LINC02901, RSPH3, TAGAP-AS1, RNU4ATAC18P, WTAP, ACAT2, SOD2-OT1, TCP1, PNLDC1, IGF2R, SLC22A3,
PACRG, PRKN, Z97205.1, ENSG00000112541, TBXT, LNCDAT, PRR18, ENSG00000261420, RPS6KA2-IT1, RPS6KA2, RNASET2, ENSG00000249141, ENSG00000146521, AL009178.3, KIF25, ENSG00000229921, DACT2, SMOC2, LINC00574, LOC102724511, LOC105378153, ENSG00000248767, PRKAR1B-AS1, DNAAF5, PRKAR1B,
SUN1, ADAP1, AC073957.1, AC091729.2, UNCX, MICALL2, ENSG00000225981, PSMG3, PSMG3-AS1, LOC105375303, ELFN1, ELFN1-AS1, AC104129.1, MIR4655, MAD1L1, MIR6836, EIF3B, CHST12, IQCE, TTYH3, AMZ1, GNA12, MIR4656, MMD2, RBAK,
RBAK-RBAKDN, OR10AH1P, ZNF890P, SLC29A4, ENSG00000188365, AC093620.1, ENSG00000290091, FBXL18, AC006483.2, FSCN1, ENSG00000235944, ENSG00000291099, EIF2AK1, AC004895.1, CYTH3, DAGLB, KDELR2, GRID2IP, ZDHHC4, ZNF853, AC073343.2, ZNF12, ENSG00000290835, CCZ1B, GLCCI1,
ENSG00000233108, ENSG00000283117, COXFA4, AC007029.1, PHF14, SSBL5P, ETV1, LOC317727, ANKMY2, BZW2, TSPAN13, ENSG00000270593, AHR, LOC101927609, ENSG00000283321, SNX13, ENSG00000279048, TWIST1, AC003986.3, POLR1F, ITGB8, ITGB8-AS1, SP8, DNAH11, CDCA7L,
RAPGEF5, HYCC1, KLHL7, ENSG00000230658, NUP42, AC005082.1, AC005082.2, MALSU1, ENSG00000289109, RPS2P32, TRA2A, CCDC126, STK31, NPY, GSDME, CYCS, SNX10, HOXA1, HOTAIRM1, ENSG00000276528, ENSG00000253552, HOXA4, HOXA-AS3, HOXA3, ENSG00000272801,
ENSG00000273433, HOXA7, HOXA9, HOXA11, HOXA11-AS, ENSG00000273961, AC004080.2, HOXA13, ENSG00000243766, ENSG00000276609, ENSG00000277469, ENSG00000278708, EVX1-AS, HIBADH, TAX1BP1, TAX1BP1-AS1, ENSG00000234336, JAZF1, CREB5, AC005013.1, TRIL, CPVL, CHN2, AC004593.2, PRR15,
ENSG00000223813, ENSG00000225264, DPY19L2P3, WIPF3, SCRN1, ENSG00000227014, PLEKHA8, GGCT, ENSG00000196295, GARS1, MINDY4, ADCYAP1R1, PDE1C, AC018637.1, ENSG00000237004, RP9P, FKBP9, NT5C3A, ENSG00000228015, TBX20, ENSG00000289335, ENSG00000232736, SEPTIN7-DT, EEPD1, ANLN,
ELMO1, STARD3NL, ENSG00000231916, TRGV8, TRG-AS1, ENSG00000226212, TRGV5, TRGV1, AMPH, VPS41, YAE1-DT, YAE1, ENSG00000106540, AC004837.3, RALA, LOC100422519, ENSG00000233225, INHBA, GLI3, HECW1, AC005537.1, LOC124901619, COA1, MRPS24, URGCP,
URGCP-MRPS24, DBNL, ENSG00000288746, AEBP1, POLD2, CAMK2B, DDX56, TMED4, AC004938.2, OGDH, ZMIZ2, PURB, AC004854.2, SNHG15, CCM2, NACAD, FASTKD4, RAMP3, SEPTIN7P2, ENSG00000291208, SYSRN, IGFBP1, IGFBP3, TNS3, HUS1,
UPP1, VWC2, AC124014.1, FIGNL1, ENSG00000290114, COBL, SEC61G, SEC61G-DT, EGFR, ZNF713, ENSG00000249773, MRPS17, CCT6A, PSPH, PHKG1, CHCHD2, NUPR2, ENSG00000233028, ENSG00000227491, GUSBP12, VN1R28P, SAPCD2P2, AC069285.2, SAPCD2P4, ENSG00000227397,
ENSG00000213645, ENSG00000224458, ENSG00000213642, ENSG00000224669, ENSG00000224172, LOC441239, MTDHP1, ENSG00000289108, ENSG00000226767, CCT6P1, LINC03006, CCT6A2P, ENSG00000272693, VKORC1L1, ASL, ENSG00000232491, RABGEF1P1, KCTD7, ENSG00000284461, LOC100996437, ENSG00000289015, ENSG00000289177, GTF2IRD1P1, TMEM248, SBDS,
AUTS2, CT66, GALNT17, CALN1, SBDSP1, POM121, AC211476.2, GTF2IP4, SPDYE10, NSUN5, FKBP6, TRIM50, TBL2, MLXIPL, BUD23, DNAJC30, STX1A, CLDN3, CLDN4, ELN, LIMK1, EIF4H, RFC2, CLIP2, ENSG00000287815,
GTF2IRD1, AC211433.2, GTF2IRD2, CASTOR2, GTF2IRD2B, ENSG00000242073, POM121C, PMS2P3, RHBDD2, HSPB1, ENSG00000289059, ZP3, CCDC146, ENSG00000214439, ENSG00000291121, GSAP, ENSG00000273341, PTPN12, SEMA3C, CACNA2D1, PCLO, SEMA3D, ABCB4, ABCB1, RUNDC3B,
DBF4, SLC25A40, ADAM22, ZNF804B, STEAP2, STEAP2-AS1, CFAP69, ENSG00000289836, FAM237B, AKAP9, AC007566.1, CDK6, CDK6-AS1, TFPI2, ENSG00000234695, SGCE, PEG10, PPP1R9A, PON2, PDK4, ENSG00000231170, DYNC1I1, SLC25A13, SEM1, DLX6,
TAC1, ASNS, BHLHA15, TECPR1, NPTX2, ENSG00000288889, TMEM130, SMURF1, ARPC1A, ENSG00000284292, LOC105375421, ARPC1B, PDAP1, BUD31, PTCD1, CPSF4, ZNF789, ZNF394, ZKSCAN5, ZNF655, ENSG00000272647, TMEM225B, TRIM4, LOC105375423, ZKSCAN1,
ZSCAN21, COPS6, MCM7, AP4M1, TAF6, CNPY4, MBLAC1, AC073842.2, LAMTOR4, ENSG00000288976, STAG3, GPC2, PMS2P1, ENSG00000272752, ENSG00000290682, PPP1R35, PPP1R35-AS1, AC092849.2, TSC22D4, AGFG2, ENSG00000184414, ENSG00000289886, SAP25, LRCH4, FBXO24,
PCOLCE, MOSPD3, TFR2, ACTL6B, GNB2, EPO, SLC12A9, SLC12A9-AS1, TRIP6, MIR6875, UFSP1, ACHE, AP1S1, VGF, NAT16, MOGAT3, RPSAP46, AZGP1P2, ENSG00000232445, IFT22, COL26A1, AC005096.1, SH2B2, PRKRIP1, ENSG00000290830,
ORAI2, AC073517.1, FBXL13, ARMC10, NAPEPLD, DNAJC2, PSMC2, SLC26A5-AS1, ORC5, LHFPL3, SRPK2, ATXN7L1, SYPL1, NAMPT, NAMPT-AS1, HBP1, DUS4L, COG5, DUS4L-BCAP29, ENSG00000233705, DLD, LAMB1, NRCAM, DNAJB9, THAP5,
DOCK4, ZNF277, IFRD1, LOC128031837, ENSG00000288640, SAMTOR, GPR85, FOXP2, MDFIC, TES, ENSG00000279086, CAV2, CAV2-DT, ENSG00000235945, ENSG00000275359, ENSG00000277583, WNT2, ASZ1, CTTNBP2, LSM8, ING3, ENSG00000289578, PTPRZ1, AASS, ENSG00000234418,
FEZF1, FEZF1-AS1, ENSG00000289345, ASB15-AS1, TMEM229A, AC006148.1, GCC1, SND1, ENSG00000240790, LRRC4, ENSG00000292309, LEP, PRRT4, ENSG00000242588, ENSG00000273270, GARIN1A, CALU, CCDC136, FLNC, ATP6V1F, LOC392787, IRF5, TNPO3, TPI1P2, SMO,
SMKR1, AC084864.1, UBE2H, ENSG00000244036, KLHDC10, LINC03008, CEP41, ENSG00000277269, MKLN1, MKLN1-AS, PODXL, PLXNA4, SLC35B4, AKR1B1, CNOT4, MTPN, DGKI, ENSG00000289438, KIAA1549, ZC3HAV1L, ZC3HAV1, UBN2, AC083880.1, KLRG2, CLEC2L,
TBXAS1, HIPK2, ENSG00000103200, DENND2A, ENSG00000285904, RN7SL771P, BRAF, TMEM178B, SSBP1, WEE2-AS1, TRBV2, TRBV5-1, TRBV7-9, TRBV13, TRBV29-1, EPHB6, SOFU1, GSTK1, FAM131B, ZYX, TCAF1, TPK1, CNTNAP2, CUL1, AC005229.4,
LOC155060, ZNF746, KRABD3, ZNF467, ZNF862, ATP6V0E2, ATP6V0E2-AS1, REPIN1, REPIN1-AS1, LOC728743, TMEM176A, TMEM176B, ASIC3, CDK5, AC010973.2, FASTK, TMUB1, ASB10, CHPF2, SMARCD3, AC005486.1, NUB1, WDR86, WDR86-AS1, CRYGN,
ENSG00000239911, ENSG00000204894, SEPTIN7P6, ENSG00000270405, KMT2C, FABP5P3, LINC01003, XRCC2, AC006348.1, LINC01287, DPP6, HTR5A, INSIG1, INSIG1-DT, ENSG00000218672, EN2, EN2-DT, AC008060.2, AC009403.3, RBM33, RBM33-DT, AC009403.2, RNF32, RNF32-DT, MNX1-AS2,
MNX1, ENSG00000243479, UBE3C, DNAJB6, LOC105375614, DYNC2I1, VIPR2, ENSG00000229435, FBXO25, TDRP, ERICH1, AF067845.5, LINC03021, MCPH1, MCPH1-DT, GS1-24F4.2, XKR5, ENSG00000284620, ENSG00000284655, ENSG00000284698, CLDN23, ERI1, PPP1R3B, ENSG00000248538, TNKS,
MIR124-1HG, MIR124-1, MSRA, ENSG00000260093, AC034111.2, LINC03022, PRSS52P, PRSS51, SOX7, SOX7-AS1, ENSG00000253695, PINX1, XKR6, FAM167A, GATA4, AC069185.1, CTSB, ENSG00000284746, ENSG00000284724, C8orf48, TUSC3, FGF20, MICU3, ENSG00000289225, MTMR7,
SLC7A2, MTUS1, MTUS1-DT, LOC100128993, INTS10, LPL, ATP6V1B2, LZTS1, GFRA2, XPO7, NPM2, DMTN, HR, HRURF, LGI3, PIWIL2, ENSG00000254064, SORBS3, BIN3, EGR3, AC105046.2, RHOBTB2, TNFRSF10B, TNFRSF10C, LOXL2,
ENSG00000253483, NKX3-1, ENSG00000254002, ENSG00000253535, NEFM, AF106564.1, AC107373.2, NEFL, KCTD9, ENSG00000253100, EBF2, BNIP3L, SDAD1P1, PNMA2, TRIM35, EPHX2, SCARA3, CCDC25, RNU6-1276P, PBK, LOC100130612, SCARA5, PNOC, AC021678.2, ZNF395,
FZD3, INTS9, HMBOX1, KIF13B, ENSG00000254013, RBPMS, RBPMS-AS1, GTF2E2, GSR, WRN, PURG, MAK16, SNORD13, RNF122, DUSP26, UNC5D, ERLIN2, LOC102723701, PLPBP, ADGRA2, ADRB3, ENSG00000285880, ASH2L, BAG4, LSM1,
DDHD2, AC084024.4, PLPP5, NSD3, AC087623.2, LETM2, FGFR1, HTRA4, ADAM9, TM2D2, ADAM3A, ENSG00000254067, SFRP1, GOLGA7, GINS4, AC009630.4, NKX6-3, ENSG00000289921, ANK1, ENSG00000289514, ENSG00000271938, ENSG00000289603, POLB, VDAC3, SLC20A2,
SMIM19, THAP1, ENSG00000286837, RNF170, HOOK3, MIR4469, RNU1-124P, HGSNAT, ENSG00000253606, ENSG00000234713, ENSG00000276685, ASNSP1, ENSG00000254348, SPIDR, CEBPD, MCM4, PRKDC, UBE2V2, CLXN, SNAI2, ENSG00000288761, PCMTD1, ENSG00000228801, RB1CC1, ENSG00000288818,
NPBWR1, OPRK1, ATP6V1H, AC113194.1, RGS20, LYPLA1, MRPL15, XKR4, SBF1P1, TGS1, TMEM68, CHCHD7, PLAG1, PENK, PENK-AS1, FAM110B, UBXN2B, SDCBP, NSMAF, CA8, RAB2A, ENSG00000251396, AC068389.1, AC022182.1, ASPH,
MIR4470, NKAIN3, ENSG00000285971, SRPK2P1, TTPA, CYP7B1, AC104232.3, ARMC1, PDE7A, ENSG00000272192, AC084082.1, ENSG00000285655, ADHFE1, ENSG00000285791, AC009879.4, VCPIP1, C8orf44-SGK3, ENSG00000245910, TCF24, ARFGEF1, ARFGEF1-DT, PREX2, C8orf34, C8orf34-AS1, SLCO5A1,
SLCO5A1-AS1, PRDM14, NCOA2, ENSG00000288966, LACTB2, XKR9, ENSG00000285579, EYA1, TRPA1, KCNB2, TERF1, SBSPON, UBE2W, ENSG00000258677, ENSG00000286113, ELOC, TMEM70, RNU6-1300P, JPH1, CRISPLD1, HNF4G, ZFHX4-AS1, AC062004.1, PKIA-AS1, PKIA,
ZC2HC1A, ENSG00000286675, LOC124901966, MRPS28, TPD52, ZBTB10, AC009812.1, ZNF704, PAG1, ENSG00000254027, IMPA1, CHMP4C, SNX16, LINC02235, RALYL, LRRCC1, E2F5, AC011773.1, ENSG00000260493, PSKH2, RIPK2, PARAIL, OSGIN2, PIP4P2, RUNX1T1,
ENSG00000268080, ZNF317P1, CIBAR1, CIBAR1-DT, PDP1, MIR378D2HG, MIR378D2, GEM, ESRP1, ENSG00000261437, INTS8, TP53INP1, PLEKHF2, CFAP418, CFAP418-AS1, MTERF3, PTDSS1, SDC2, CPQ, TSPYL5, MTDH, AP002982.2, LAPTM4B, ENSG00000270682, ERICH5,
POP1, RIDA, NIPAL2, KCNS2, STK3, OSR2, AC016877.3, VPS13B, VPS13B-DT, RGS22, FBXO43, RNF19A, SNX31, PABPC1, YWHAZ, ENSG00000202360, LOC100419977, NCALD, RRM2B, ENSG00000246263, UBR5, ENSG00000253633, KLF10, LOC101927245, ENSG00000253320,
ATP6V1C1, AP003550.1, FZD6, LOC105369147, RIMS2, ENSG00000253477, ENSG00000285982, DPYS, ENSG00000253582, RSPO2, EIF3E, EMC2, TMEM74, NUDCD1, ENY2, PKHD1L1, SYBU, ENSG00000248050, KCNV1, AC027451.1, LINC01608, CSMD3, AC055788.1, TRPS1, AARD,
SLC30A8, MED30, EXT1, SNTB1, ENSG00000272502, HAS2-AS1, ENSG00000253819, AC016405.2, ZHX2, DERL1, TBC1D31, AC068228.3, C8orf76, AC090193.1, FAM91A1, NDUFB9, TATDN1, NSMCE2, WASHC5, TRIB1, ENSG00000253438, LRATD2, PCAT2, CCAT2, CASC11,
PVT1, GSDMC, ASAP1, ADCY8, EFR3A, KCNQ3, DNAAF11, PHF20L1, ST3GAL1, ENSG00000289050, ENSG00000261220, ZFAT, FAM135B, COL22A1, KCNK9, TRAPPC9, PTK2, PTP4A3, TSNARE1, AC134682.1, ADGRB1, ARC, ZFP41, ENSG00000264668, MINCR,
TOP1MT, GSDMD, LOC100310756, MROH6, ENSG00000255050, SACK1H, IQANK1, MIR4664, ENSG00000254973, SCRIB, PUF60, ENSG00000287222, AC234917.2, NRBP2, EPPK1, PARP10, GRINA, ENSG00000204791, OPLAH, EXOSC4, AC109322.1, ENSG00000290230, GPAA1, CYC1, SCX,
AC233992.1, SCRT1, CATSPERQ, ENSG00000271698, MIR939, SLC39A4, VPS28, MIR6893, ZFTRAF1, AC084125.1, TMEM276-ZFTRAF1, TMEM276, FOXH1, PPP1R16A, RECQL4, LRRC14, LRRC24, C8orf82, ARHGAP39, ZNF16, ZNF252P-AS1, ZNF252P, C8orf33, PGM5P3-AS1, ENSG00000284986,
ENSG00000231808, DMRT3, AL358976.2, DMRT2, SMARCA2, VLDLR, VLDLR-AS1, LINC01231, RFX3, ENSG00000232104, ENSG00000288963, GLIS3, ENSG00000228322, SLC1A1, SPATA6L, RCL1, KLF4P1, ENSG00000234534, PLGRKT, CD274, BRD10, MIR4665, UHRF2, GLDC, MAHAC,
KDM4C, DMAC1, PTPRD-AS1, ENSG00000275130, AL353595.1, MPDZ, AL162386.2, ENSG00000289185, ATP5PDP3, ZDHHC21, ENSG00000215237, ENSG00000291185, TTC39B, SNAPC3, PSIP1, CCDC171, HAUS6, PLIN2, SLC24A2, AL158077.2, FOCAD, FOCAD-AS1, AL353732.1, CDKN2A, CDKN2B-AS1,
AL449423.1, CDKN2B, DMRTA1, ELAVL2, TUSC1, IFT74, PLAA, C9orf72, LINGO2, TOPORS, ENSG00000288684, TMEM215, DNAJA1, APTX, B4GALT1, B4GALT1-AS1, AQP3, SUGT1P1, ANKRD18B, PTENP1, PTENP1-AS, AL356489.1, TRBV29OR9-2, UBAP2, RN7SKP114,
ENSG00000288949, DCAF12, UBAP1, NUDT2, KIF24, SPMIP6, DNAI1, FAM219A, ENHO, CNTFR, SIGMAR1, IL11RA, LOC730098, AL162231.2, ENSG00000261215, PHF24, DNAJB5, DNAJB5-DT, STOML2, UNC13B, ARHGEF39, GBA2, RGP1, AL133410.2, NPR2,
FAM221B, ENSG00000285645, RECK, GNE, RNF38, MELK, AL450267.1, MIR4540, PAX5, ZCCHC7, LOC105376034, GRHPR, POLR1E, FBXO10, FRMPD1, TRMT10B, EXOSC3, DCAF10, SHB, IGFBPL1, ENSG00000278077, ENSG00000288225, CNTNAP3B, ENSG00000184523, AL512625.2,
ADGRF5P1, RNA5SP284, FRG1JP, ENSG00000288694, ENSG00000172014, ANKRD20A5P, LOC105379444, ANKRD20A3P, ENSG00000290971, PIP5K1B, PRKACG, TJP2, ENTREP1, PTAR1, MAMDC2-AS1, SMC5, ENSG00000268364, RN7SL726P, TRPM3, CEMIP2, GDA, ZFAND5, ENSG00000288865, ENSG00000224825, TRPM6,
NMRK1, OSTF1, PCSK5, FOXB2, VPS13A, VPS13A-AS1, GNA14-AS1, GNAQ, CEP78, ENSG00000289440, TLE4, RASEF, AL499602.1, GKAP1, LOC124900638, KIF27, HNRNPK, RMI1, AGTPBP1, AL353743.2, KIF27P2, GOLM1, ISCA1, TUT7, GAS1,
LINC02872, DAPK1, CTSL, ENSG00000277357, ENSG00000287750, NXNL2, S1PR3, SHC3, MIR3153, SEMA4D, ENSG00000285907, GADD45G, LINC01501, DIRAS2, SYK, SPTLC1, PRSS47P, CENPP, NOL8, IPPK, SUSD3, CARD19, LOC101927993, NINJ1, WNK2,
ENSG00000204352, ENSG00000290685, BARX1, PTPDC1, MIRLET7A1HG, ENSG00000232063, SLC71A2, FBP1, AOPEP, AL157936.1, PTCH1, AL161729.1, ENSG00000225194, HSD17B3-AS1, SLC35D2, ZNF367, PRXL2C, ZNF782, SLC71A3P, CTSV, AL590705.1, ENSG00000254483, SUGT1P4-STRA6LP, XPA, TRMO,
AL499604.1, TBC1D2, GABBR2, COL15A1, ENSG00000270412, TGFBR1, SEC61B, ALG2, NR4A3, STX17, ENSG00000255145, ERP44, INVS, TEX10, TMEFF1, ZNF189, MRPL50, PGAP4, GRIN3A, LINC03094, NIPSNAP3A, NIPSNAP3B, ABCA1, CT70, SLC44A1,
FSD1L, TMEM38B, ZNF462, ENSG00000226825, ENSG00000289987, KLF4, CTNNAL1, FRRS1L, PTPN3, PALM2AKAP2, TXN, LPAR1, ZNF483, DNAJC25, DNAJC25-GNG10, LRRC37A5P, GNG10, UGCG, ENSG00000225513, HSDL2, KIAA1958, ENSG00000230185, INIP, SLC46A2, ZFP37,
FAM225B, FAM225A, WDR31, BSPRY, HDHD3, POLE3, C9orf43, RGS3, PDCD2P1, AL138895.1, WHRN, ATP6V1G1, TEX48, PAPPA, TRIM32, ASTN2, BRINP1, MEGF9, FBXW2, B3GALT9, PSMD5, TRAF1, RN7SL181P, GSN, GGTA1,
NDUFA8, MORN5, LHX6, RBM18, MRRF, RC3H2, ZBTB26, RABGAP1, ENSG00000286718, DENND1A, LHX2, NEK6, NR5A1, WDR38, RPL35, GOLGA1, RABEPK, HSPA5, HSPA5-DT, ENSG00000287782, MAPKAP1, PBX3, ENSG00000229582, LMX1B, LMX1B-DT,
AL161731.1, ZBTB43, RALGPS1, ZNF79, LRSAM1, RPL12, NIBAN2, TTC16, PTRH1, AL162586.2, SH2D3C, FPGS, ENG, MIR4672, AK1, ST6GALNAC6, ST6GALNAC6-1, ST6GALNAC4, PIP5KL1, DPM2, PTGES2, PTGES2-DT, GOLGA2, SWI5, URM1,
MIR219A2HG, MIR219B, MIR219A2, ODF2, GLE1, SPTAN1, LOC101929270, SET, ZDHHC12, ENSG00000223478, TBC1D13, SPOUT1, NUP188, DOLK, SH3GLB2, DOLPP1, AL592211.2, CRAT, PTPA, ENSG00000204055, IER5L, ENSG00000179082, LINC01503, ENSG00000226355, AL353803.4,
PRRX2, UBE2V1P4, TOR1B, TOR1A, FNBP1, HMCN2, FUBP3, PRDM12, ABL1, LOC128092248, ENSG00000236658, LAMC3, AIF1L, AL157938.4, PLPP7, ENSG00000289000, NTNG2, CFAP77, BARHL1, GTF3C4, DDX31, AL445645.1, AK8, SPACA9, MIR548AW,
GTF3C5, LOC105376306, GBGT1, ENSG00000285245, SURF6, MED22, RPL7A, SNORD24, ADAMTS13, CACFD1, SLC2A6, ADAMTSL2, FAM163B, BRD3OS, BRD3, RNU6ATAC, MIR4669, COL5A1, PPP1R26, SOHLH1, NACC2, LHX3, QSOX2, CCDC187, DKFZP434A062,
CARD9, ENSG00000289701, PMPCA, ENTR1, SEC16A, C9orf163, NOTCH1, NALT1, MIR4674, LNCEGFL7OS, MIR126, DIPK1B, SNORA17A, SNORA17B, ENSG00000281808, LCN10, LCN6, MIR6722, LCN8, ENSG00000272679, ENSG00000273066, RABL6, CCDC183-AS1, AJM1, EDF1,
CLIC3, FUT7, ENSG00000279073, ENTPD2, AL807752.3, UAP1L1, MAN1B1, MAN1B1-DT, LRRC26, MIR3621, TMEM203, NDOR1, RNF229, RNF208, NELFB, ENTPD8, NSMF, EHMT1, ARRDC1-AS1, ENSG00000255585, CACNA1B, CACNA1B-AS2, ENSG00000290588, MT-ND2, MT-ND1,
MT-TL1, MT-TI, MT-TQ, MT-TM, MT-ND6, MT-CYB, MT-TE, MT-TT, MT-TP, SLC25A6, AKAP17A, ENSG00000169084, ZBED1, GYG2, PRKX, ZNF839P4, PNPLA4, ENSG00000285679, ANOS1, FAM9B, TBL1X, SHROOM2, CLCN4, HCCS, HCCS-DT,
TMSB4X, FAM9C, EGFL6, RAB9A, OFD1, TRAPPC2, GPM6B, GLRA2, PIGA, CTPS2, SYAP1, TXLNG, RBBP7, NHS, CDKL5, ADGRG2, PDHA1, MAP7D2, EIF1AX, RPS6KA3, AL807740.1, MBTPS2, PTCHD1, PRDX4, ACOT9,
SUPT20HL2, PDK3, POLA1, ARX, MAGEB10, MAGEB2, NR0B1, GK, TAB3, DMD, TMEM47, ENSG00000235510, ENSG00000231069, ENSG00000290955, FTH1P29, PRRG1, ENSG00000250349, LANCL3, DYNLT3, AL121578.3, LOC124905176, ENSG00000238123, ENSG00000289122, ENSG00000289570, ENSG00000288856,
ATP6AP2, ENSG00000237661, MKRN4P, USP9X, ENSG00000223714, ENSG00000225238, CASK, ENSG00000237206, AL023574.1, MAOA, MAOB, NDP-AS1, ENSG00000237782, ENSG00000224701, CHST7, ENSG00000226048, SLC9A7, RP2, ENSG00000237351, UBA1, INE1, CDK16, USP11, ZNF41, ENSG00000196741,
ARAF, ENSG00000289890, ELK1, PORCN, PORCN-DT, EBP, ENSG00000286268, RBM3, AC115618.1, WAS, SUV39H1, HDAC6, ERAS, PCSK1N, PQBP1, TIMM17B, OTUD5, TFE3, CCDC120, PRAF2, ENSG00000288053, GPKOW, ENSG00000279422, SYP, CACNA1F,
ENSG00000230216, PPP1R3F, ENSG00000286181, ENSG00000290184, PAGE4, CLCN5, CCNB3, NUDT11, GSPT2, TSPYL2, KANTR, AL591212.1, KDM5C, IQSEC2, SMC1A, RIBC1, HSD17B10, HUWE1, PHF8, TSR2, FGD1, APEX2, VCF2, RRAGB, UBQLN2,
SPIN3, ZXDB, ZXDA, SPIN4, AMER1, AL356317.2, MSN, ENSG00000230039, MIR223, OPHN1, YIPF6, ENSG00000289038, EFNB1, PJA1, EDA, OTUD6A, KIF4A, PDZD11, LOC105373244, DLG3-AS1, NLGN3, GJB1, NONO, ENSG00000213018, INGX,
OGT, GCNA, LOC100129291, NHSL2, RTL5, ERCC6L, CITED1, PHKA1, CDX4, XIST, ENSG00000278039, SLC16A2, NEXMIF, ENSG00000232332, UBE2DNL, ZNF711, SATL1, SYTL4, CENPI, ENSG00000231643, TIMM8A, ZMAT1, TMSB15A, ENSG00000223546, BEX4,
BEX2, BEX3, MORF4L2, ENSG00000231154, RAB9B, ENSG00000288597, H2BW1, ZCCHC18, TEX13A, NRK, MORC4, RBM41, FRMPD3, ENSG00000289923, MID2, PSMD10, ATG4A, IRS4, ENSG00000237863, ACSL4, ENSG00000289365, PAK3, AMOT, RBMXL3, KLHL13,
WDR44, IL13RA1, ZCCHC12, LONRF3, NUDT19P6, PGRMC1, SLC25A43, NKRF, ENSG00000289864, SEPTIN6, ENSG00000279601, RNF113A, NDUFA1, RHOXF1P1, CUL4B, C1GALT1C1, ENSG00000179101, THOC2, MEMO1P4, SMARCA1, OCRL, APLN, ZDHHC9, ENSG00000235189, BCORL1,
RAB33A, ZNF280C, SLC25A14, RBMX2, ENOX2, ARHGAP36, LINC01201, GPC4, CCDC160, PHF6, HPRT1, PABIR3, PABIR2, MOSPD1, SMIM10, RTL8C, SMIM10L2B, ENSG00000236491, ZNF449, SMIM10L2A, INTS6L, INTS6L-AS1, SAGE1, MMGT1, SLC9A6,
FHL1, MAP7D3, ADGRG4, ENSG00000230079, HTATSF1, ARHGEF6, GPR101, SLITRK4, AL500522.1, SLITRK2, FMR1, FMR1-AS1, ENSG00000274086, TMEM185A, MAMLD1, MTM1, CD99L2, HMGB3, NAB1P1, VMA21, AF274853.1, PASD1, GABRE, GABRQ, NSDHL,
CETN2, ZNF185, PNMA3, ENSG00000063587, ZFP92, ATP2B3, RPL18AP16, SLC6A8, SRPK3, PDZD4, L1CAM, ARHGAP4, NAA10, HCFC1, TMEM187, EMD, DNASE1L1, TAFAZZIN, ATP6AP1, ATP6AP1-DT, PLXNA3, LAGE3, UBL4A, SLC10A3, FAM3A,
G6PD, IKBKG, CTAG2, MPP1, FUNDC2, CMC4, BRCC3, MTCP1, SPRY3, TMLHE, DUX4L19
